MLXIPL (MLX interacting protein like)
Homo sapiens, ChEA3 tissue library, liver

Content: genes co-expressed with the factor in samples of this tissue

Co-expressed genes (300):
ANKRD24, TNS2, SELENOO, PLIN5, PNPLA7, CHRD, D2HGDH, ECHDC2, ARHGEF10L, TRPV1, IL11RA, LCN12, OXER1, MUM1, ENGASE, GCGR, GLYCTK, BDH1, HPN, CSAD, LIMS2, CHRNA4, AGXT, CHAD, FTCD,
NEIL1, MST1P2, TMEM198B, F12, PAN2, PROC, ADHFE1, ZBTB48, RANBP10, CRIPAK, PILRB, RP5-966M1.6, PLIN4, MST1L, SLC17A9, ABCG5, SPSB3, HGFAC, TBC1D17, GALT, LRRC75B, TTC31, CYP4F12, GSDMB, ACAD10,
ZNF862, HEXD, FAM229A, ADAMTS13, PITPNM2, PRR22, PLA2G4B, FAAH, ZNF444, TMCO6, EXOC3L4, LRP5L, FHIP1B, GCKR, DNAH1, KAT2A, ABCC6, PARP3, APBB3, RXRB, CDK10, SEC31B, NECAB2, GTF2IP20, WDR97,
SLC66A2, STPG3, SLC6A16, GPT, GOLGA2P5, CBS, SLC25A18, PPP6R2, MAN2C1, VXN, TTC38, NAGS, AMY2B, ASPG, PRSS53, CRY2, SCNN1D, HDAC6, ACBD4, JMJD7-PLA2G4B, CYP4F3, RUSF1, PLXNB1, FAM20A, ALDH1L1,
FBXO31, TMEM175, ACCS, ASGR1, NPIPB15, TDRD10, TP53I13, RP11-274B21.3, NR1H3, INO80E, SEMA6C, CYP2D6, POLM, PER1, ACOX2, PFKFB1, SHFL, C3P1, SLC25A42, KLC4, AZGP1P1, CYP27A1, TOMM40L, NHERF2, SLC6A13,
PRODH2, NGEF, SNRNP70, SERPINF2, RORC, ACSM2B, HNF4A, ZNF788P, OGDHL, HAAO, TRIM66, TUT1, PALM3, UPB1, TMEM143, THNSL2, PLA2G6, UBAP1L, CLDN14, LYNX1, RFNG, SFXN5, SS18L1, LDHD, ENOSF1,
PTMS, SLC22A7, SIRT5, CPSF7, ACSM2A, GPT2, DNHD1, TFR2, NIT1, SNX29P2, IGHMBP2, CDH23, ZXDC, CLASRP, KLF15, AGFG2, SARDH, PHYKPL, OAF, DBH, SLC2A4RG, RXRA, CTDSP1, CROCC, CCER2,
RP11-295K3.1, RP11-231C14.4, GRB14, SREBF1, MTARC2, NRBP2, COQ8A, AMT, IVD, CYP4A11, CDHR5, DXO, HYAL1, ITIH1, CCDC17, SCARF1, PHAF1, TST, NAXD, ATP2B2, MAT1A, CEP164, SAT2, ITIH4, SHC2,
BANF1P2, CBX7, SLC27A5, BHMT2, CRAT, AVIL, TCEA3, GTF2IP13, RNF207, SELENBP1, SLC25A10, PPP1R3E, AC093838.4, ALDH4A1, DCST2, TNFRSF14, CES3, ITIH3, ZNF76, PROZ, PTH1R, ASL, AGAP6, TMPRSS6, HAPLN4,
STARD10, STX1B, FAHD2A, F7, AKT2, POR, ABCG8, MT-ATP6, SLC13A5, ADAMTSL4, DCPS, SH2B1, MPND, CDK3, BAIAP3, DHRS1, CCS, WDR59, NR1I2, ABHD14B, CYP2A6, C2, FOXRED1, SLC43A1, SIRT3,
SLC9A8, SLC28A1, SLC38A10, ASGR2, LMNTD2, COL18A1, STAT6, VARS2, CDK5RAP3, GTF2IRD2B, IFFO1, MTSS2, SUOX, SLC6A1, TKFC, FMO3, CES4A, TRIM26, KHK, GIGYF1, DGLUCY, EML3, PARP10, DCAF8, CAPN3,
AZGP1, C1R, DECR2, TEPSIN, AFMID, CHDH, IQCN, PNPLA2, PEX6, ZNF513, PAH, H6PD, IL17RC, IL6R, ACY3, MT-CYB, GRHPR, EPHX1, CENATAC, HAGH, F2, RING1, GTF2IRD2, PSD4, IL27
